T neuron
Drosophila melanogaster, Alliance of Genome Resources curated wild-type expression

Intrinsic columnar neuron of the optic lobe that has its cell body in the posterior part of the optic lobe and a cell body fiber that bifurcates in the second optic chiasma (Fischbach and Dittrich, 1989). It has two branches, each targeting a different neuropil adjacent to the second optic chiasma (lobula, lobula plate and medulla) (Fischbach and Dittrich, 1989).

Identifier: FBbt:00003726
Parent terms: is a optic lobe intrinsic columnar neuron
Child terms with annotated genes: T2 neuron (2); T3 neuron (2); T4 neuron (8); T5 neuron (9); ChaTnew1 neuron (1)

Genes expressed here (1):
- ort (ora transientless): (adult stage, in situ reporter) PMID:18957224

Further genes annotated to more specific terms (10):
- CG42458 (uncharacterized protein)
- SoxN (SoxNeuro)
- grn (grain)
- ChAT (Choline acetyltransferase)
- ato (atonal)
- sdk (sidekick)
- Met (Methoprene-tolerant)
- VGlut (Vesicular glutamate transporter)
- ap (apterous)
- Sox102F (Sox102F)
